microRNA set: TMEM74B
Species: Homo sapiens
Database: miEAA, miRTarBase mature

microRNAs (22):
- hsa-miR-1470
- hsa-miR-26b-5p
- hsa-miR-3065-3p
- hsa-miR-3130-5p
- hsa-miR-338-3p
- hsa-miR-3682-5p
- hsa-miR-375-3p
- hsa-miR-4287
- hsa-miR-4469
- hsa-miR-4482-5p
- hsa-miR-4530
- hsa-miR-4667-3p
- hsa-miR-4685-3p
- hsa-miR-4712-5p
- hsa-miR-4778-3p
- hsa-miR-500b-3p
- hsa-miR-6867-3p
- hsa-miR-6871-3p
- hsa-miR-6875-3p
- hsa-miR-7113-3p
- hsa-miR-766-3p
- hsa-miR-770-5p
